NONHSAG003894
Homo sapiens, miEAA, NPInter mature

microRNAs (4):
hsa-miR-9-5p, hsa-miR-433-3p, hsa-miR-376c-3p, hsa-miR-506-3p
